Long clavicles (HP:0000890)
Homo sapiens, Enrichr library Human Phenotype Ontology

Set type: genes associated with a phenotype
Resource: http://www.human-phenotype-ontology.org/

Genes (9):
CHRNG COL11A1 HPGD LBR PCNT RNU4ATAC SETBP1 TBCE TBX15
